feeding behavior
Danio rerio, ZFIN single-gene phenotypes, by affected structure or process

Behavior associated with the intake of food.

Identifier: GO:0007631
Synonyms: behavioral response to food; behavioural response to food; feeding behaviour
Parent terms: is a behavior
Child terms with annotated genes: adult feeding behavior (5); larval feeding behavior (3); eating behavior (6)
Aspect: biological process

Genes whose perturbation gives this phenotype (17):
- abcc6a (ATP binding cassette subfamily C member 6a): (disrupted) abcc6a<cmg52/cmg52> ZDB-PUB-180722-16; (disrupted) abcc6a<sa963/sa963> ZDB-PUB-180722-16
- agrp (agouti related neuropeptide): (decreased process quality) WT + MO4-agrp ZDB-PUB-130118-7; (decreased process quality) WT + MO5-agrp ZDB-PUB-130118-7; (decreased occurrence) agrp<vu623/vu623> ZDB-PUB-190611-2
- cfdp1 (chromatin remodeling protein CFDP1): (process quality) AB + MO1-cfdp1 ZDB-PUB-171107-6
- cnr1 (cannabinoid receptor 1): (decreased process quality) WT + MO5-cnr1 ZDB-PUB-130118-7
- col22a1 (collagen, type XXII, alpha 1): (decreased process quality) col22a1<zf3608/zf3608> (AB/TU) ZDB-PUB-220315-14
- dscamb (DS cell adhesion molecule b): (disrupted) dscamb<la222/la222> ZDB-PUB-180913-16; (disrupted) dscamb<la222/+> ZDB-PUB-180913-16
- gli1 (GLI family zinc finger 1): (decreased occurrence) gli1<ts269/ts269>; rw0Tg ZDB-PUB-170817-4
- ins (preproinsulin): (increased process quality) WT + MO1-ins ZDB-PUB-130118-7
- insra (insulin receptor a): (increased rate) insra<ihb357/ihb357> ZDB-PUB-180120-11
- insrb (insulin receptor b): (increased rate) insrb<ihb358/ihb358> ZDB-PUB-180120-11
- mc4r (melanocortin 4 receptor): (increased process quality) WT + MO2-mc4r ZDB-PUB-130118-7; (increased process quality) WT + MO1-mc4r ZDB-PUB-130118-7
- npy (neuropeptide Y): (decreased process quality) WT + MO1-npy ZDB-PUB-130118-7
- occ: (process quality) occ<w234/w234> (AB) ZDB-PUB-170420-6
- smyhc1 (slow myosin heavy chain 1): (decreased occurrence) smyhc1<mb17/mb17> ZDB-PUB-200110-5
- stk11 (serine/threonine kinase 11): (quality) stk11<hu1960/hu1960> ZDB-PUB-110317-20; (quality) stk11<hu1968/hu1968> ZDB-PUB-110317-20
- tonsl (tonsoku-like, DNA repair protein): (decreased occurrence) tonsl<b1347/b1347> ZDB-PUB-190219-5; (decreased occurrence) tonsl<b1348/b1348> ZDB-PUB-190219-5
- uqcc6 (ubiquinol-cytochrome c reductase complex assembly factor 6): (process quality) uqcc6<sdm1/sdm1> ZDB-PUB-200403-39

Further genes annotated to more specific terms (13):
snap29, tesmin, spx, otx2b, nr3c1, nkx3-2, edar, gnrh2, cdc6, opn1sw2, grin1a, pomca, znf536
